Organism: Danio rerio
Source: Gene Ontology annotations
Aspect: biological process
Evidence codes: ISS sequence or structural similarity

Genes annotated directly (1):
- ntmt1 (N-terminal Xaa-Pro-Lys N-methyltransferase 1): involved in, ISS

GO term: N-terminal peptidyl-proline dimethylation
The methylation of the N-terminal proline of proteins to form the derivative N,N-dimethyl-L-proline.
Identifier: GO:0018016
Parent terms: is a N-terminal protein amino acid modification
